Organism: Homo sapiens
Source: Enrichr library Rummagene transcription factors
Set type: gene sets mined from supplementary tables of open-access papers
Resource: https://rummagene.com/

Genes (178):
A1BG ABCD2 ACP1 ACSS2 ACTN1 ADAMTS17 ADK AHCTF1 ANKLE1 ANO10 AP5Z1 ARHGAP8 ARHGEF28 ATP2A3 ATP7A ATXN7L1 AURKC BCR BMP8A BMP8B BORCS5 CALCR CAPZB CECR2 CERKL
CHP1 CNOT10 COL11A1 COP1 CRELD2 CRIM1 CTDSP1 CTPS2 CYTIP DAW1 DAXX DCAF1 DDX1 DMXL1 DNAH5 DNAJC4 DPP6 DUOX1 DYNC1LI1 EIF4G2 ELL2 ENKUR FANCA FARSA FLT3LG
FOXP1 FPGS FRG1 FRK FRYL GALNTL6 GARIN1A GLIS3 GPRIN2 GRHL1 GRIN2C GRIN2D HDAC10 HLA-DRB1 HLA-DRB3 HLA-DRB4 HLA-DRB5 HNF1B HSP90AA1 HSP90AA4P IRF5 ITSN1 ITSN2 KASH5 KCNH3
KCNMA1 KCNQ2 KCP KDM5B KIAA0040 KIRREL2 LDB3 LGALS3 LIG1 LITAF LSR LSS MACF1 MCPH1 MROH5 MUC6 MYO18B MYO1H MYOM2 NAB1 NAP1L1 NCOR2 NIPAL3 NME9 NUP58
OBP2A OBP2B OFD1 OIT3 OR2D2 OR51F1 OR52M1 OR8U1 OR8U9 PALM2AKAP2 PARP12 PARP4 PCDHGA10 PCSK5 PDE5A PDLIM5 PDZRN3 PGR PKD1L2 PLEKHG5 POLI PPIL4 PRKRIP1 PRORP PTPRT
RAD17 RAI1 RAP1A RAPGEF5 RBM6 RC3H2 RCOR1 RECQL5 RHOT2 RIT1 RPL4 SANBR SCAMP5 SLC13A3 SLC6A7 SLCO4A1 SMG7 SMPD1 SNRPC SRSF10 SRSF7 TASP1 TIMM44 TMEM132D TMEM183A
TMEM183BP TMTC4 TOM1L1 TPTE TPTE2 TRIM43 TRIM43B TRIM49 TRIM49B TRIM49C TRIM49D1 TRIM49D2 TRIM51 TRIM51G TRIM64 TRIM64B TRIM64C TRIM77 USP11 VAV1 VPS13A VPS13B VPS35 ZAN ZBTB40
ZNF383 ZNF516 ZNF746

Gene set: PMC10011543-41419 2023 5707 MOESM4 ESM.xlsx-genes With Unique InDel-F5-Pneo-r CIC-1n H-R CIC-2n H-R CIC
Study: PMC10011543
